Organism: Caenorhabditis elegans
Source: Alliance of Genome Resources curated wild-type expression

Genes expressed here (37):
- apl-1 (Amyloid-beta-like protein): (Nematoda Life Stage, in situ reporter) PMID:20862215
- C14A4.12 (Phosphatidylinositol-glycan biosynthesis class W protein): (Nematoda Life Stage, in situ reporter) PMID:11997343
- cdf-1 (Cation diffusion facilitator family protein 1;Zinc transporter 1): (Nematoda Life Stage, in situ reporter) PMID:12015965
- cgt-1 (Ceramide glucosyltransferase 1): (Nematoda Life Stage, in situ reporter) PMID:19240113
- cgt-3 (Ceramide glucosyltransferase 3): (Nematoda Life Stage, in situ reporter) PMID:19240113
- dyn-1 (Dynamin): (Nematoda Life Stage, in situ reporter) PMID:9294229
- elt-3 (Transcription factor elt-3): (Nematoda Life Stage, immunohistochemistry) PMID:10191044; (Nematoda Life Stage, in situ reporter) PMID:18662544
- F55G1.6 (RING-CH-type domain-containing protein): (Nematoda Life Stage, in situ reporter) PMID:11997343
- fkh-9 (Forkhead transcription factor fkh-9): (Nematoda Life Stage, in situ reporter) PMID:12568714
- fut-1 (Alpha-(1,3)-fucosyltransferase fut-1): (Nematoda Life Stage, in situ reporter) PMID:17369288
- H10E21.1 (Transposase): (Nematoda Life Stage, in situ reporter) PMID:11997343
- hsp-43 (SHSP domain-containing protein): (Nematoda Life Stage, immunohistochemistry) PMID:10880338
- inx-11 (Innexin;Innexin-11): (Nematoda Life Stage, in situ reporter) PMID:19621339
- inx-17 (Innexin-17): (Nematoda Life Stage, in situ reporter) PMID:19621339
- inx-20 (Innexin): (Nematoda Life Stage, in situ reporter) PMID:19621339
- inx-6 (Innexin-6): (Nematoda Life Stage, in situ reporter) PMID:19621339
- ipla-1 (Intracellular phospholipase A1): (Nematoda Life Stage, immunohistochemistry) PMID:18497747
- ipla-7 (PNPLA domain-containing protein): (Nematoda Life Stage, in situ reporter) PMID:11997343
- lec-8 (putative galaptin lec-8): (Nematoda Life Stage, in situ reporter) PMID:19635802
- mrp-1 (ABC-type glutathione-S-conjugate transporter): (Nematoda Life Stage, in situ reporter) PMID:15983401; (Nematoda Life Stage, in situ reporter) PMID:8947035
- nhr-153 (Nuclear hormone receptor family member nhr-153): (Nematoda Life Stage, in situ reporter) PMID:20460175
- nhr-154 (Nuclear hormone receptor family member nhr-154): (Nematoda Life Stage, in situ reporter) PMID:20460175
- nhr-207 (Nuclear receptor): (Nematoda Life Stage, in situ reporter) PMID:20460175; (Nematoda Life Stage, in situ reporter) PMID:17244357
- nhr-208 (Nuclear Hormone Receptor family): (Nematoda Life Stage, in situ reporter) PMID:20460175
- nhr-67 (Nuclear hormone receptor family member nhr-67): (Nematoda Life Stage, in situ reporter) PMID:19641012
- nhx-8 (Sodium/hydrogen exchanger): (Nematoda Life Stage, in situ reporter) PMID:12021279
- nud-2 (Protein nud-2): (Nematoda Life Stage, in situ reporter) PMID:11997343
- num-1 (Numb-related protein 1;PID domain-containing protein): (Nematoda Life Stage, in situ reporter) PMID:11134024
- pcs-1 (Glutathione gamma-glutamylcysteinyltransferase): (Nematoda Life Stage, in situ reporter) PMID:11997343
- pdf-1 (Pigment dispersing factor homolog pdf-1): (Nematoda Life Stage, in situ reporter) PMID:19686386
- pdf-2 (Pigment dispersing factor homolog pdf-2): (Nematoda Life Stage, in situ reporter) PMID:19686386
- pha-4 (Defective pharyngeal development protein 4): (Nematoda Life Stage, in situ reporter) PMID:18587405; (Nematoda Life Stage, immunohistochemistry) PMID:9649499
- R09A8.5 (Protein TEX261): (Nematoda Life Stage, in situ reporter) PMID:11997343
- R12C12.6 (TMEM9 protein;Transmembrane protein 9): (Nematoda Life Stage, in situ reporter) PMID:11997343
- tlp-1 (Zinc finger protein tlp-1): (Nematoda Life Stage, in situ reporter) PMID:17244357
- tmem-184 (Transmembrane protein 184B): (Nematoda Life Stage, in situ reporter) PMID:11997343
- wrt-5 (Warthog protein 5): (Nematoda Life Stage, in situ reporter) PMID:10523520

Structure: virL
Intestino-rectal valve
Identifier: WBbt:0004511
Parent terms: is a rectal valve cell
